Organism: Mus musculus
Source: DoRothEA, low-confidence levels D and E
Confidence scale: A (highest, curated) to E (lowest, predicted from motifs or co-expression)

Confidence E, negative mode of regulation (559):
2310061I04Rik, Aamp, Aars2, Abca2, Abhd16a, Acad9, Acap3, Acsl6, Adad1, Adamts14, Adamtsl4, Adamtsl5, Adap1, Adcy2, Adgra3, Adgrb2, Adtrp, Agpat3, Aif1l, Akap13, Akt2, Alg11, Alox8, Ammecr1, Amotl2,
Ankdd1a, Ankrd28, Ankrd52, Ankrd53, Ankrd9, Anks1, Anks6, Ano4, Ap3d1, Ap3s1, Aqp3, Aqp7, Arap1, Arhgap22, Arhgap23, Arhgap27, Arhgef2, Arhgef26, Arid3a, Arid3b, Arl6ip4, Armc5, Art5, Asb6, Asprv1,
Atad2b, Atg16l2, Atp1a4, Atp2b2, Atp8b1, Bahd1, Bbx, BC034090, Bcar1, Bhlhe23, Bola2, Brf1, Brpf1, C1ql1, C2cd2l, Calcr, Capn10, Capn15, Carm1, Cbfa2t2, Ccdc120, Ccdc127, Ccdc157, Ccdc57, Ccdc62,
Ccl24, Ccr6, Cd151, Cd79a, Cdan1, Cdh23, Cdhr2, Cdip1, Cdk6, Cdkn1a, Cdr2, Cdt1, Ceacam19, Cela3a, Cela3b, Cep112, Cep128, Cep43, Cers2, Cfap46, Cfap65, Cherp, Cit, Ckap4, Cklf,
Clcn7, Cldn9, Cldnd2, Clic1, Clk3, Cmtm1, Cnnm4, Cpne9, Cpsf2, Cpsf7, Cpt1a, Cpt1b, Crocc, Crtam, Crybb1, Cst11, Cst8, Ctps2, Cxcr4, Cybb, Cyth1, Dand5, Dapk3, Dbx1, Dcst1,
Dcstamp, Dda1, Ddb1, Dgcr8, Dhrs9, Dip2c, Dlg4, Dmtn, Dnah6, Dnase1l1, Dnmt1, Dnmt3l, Dnttip1, Doc2a, Dock1, Dohh, Drc1, Dst, Dtx2, Dtx4, Dus3l, Dusp18, E2f6, Eddm3b, Eef1d,
Efhd2, Efna3, Egfl8, Egln2, Eif3g, Ell3, Enox2, Entpd2, Ep400, Epb41l2, Ercc2, Ergic1, Evi5l, Exosc5, Fam149a, Fblim1, Fbrs, Fbrsl1, Fbxl16, Fbxl6, Fbxo46, Fcgrt, Fcsk, Fem1a, Fem1al,
Fgfr1, Fgfrl1, Fhip1b, Fkrp, Foxd2, Foxk1, Frmd3, Fus, Fzd9, Fzr1, Gak, Gas2l2, Gba2, Gcnt1, Gdpd5, Gga3, Gigyf1, Gipr, Git1, Glb1l, Gmeb2, Golga3, Gpr108, Gpr61, Gps2,
Grb14, Grk6, Gtf2h4, Gzmm, Hcrtr1, Hdac10, Hectd4, Hgs, Hmces, Hsd17b1, Hsd17b3, Iars2, Ice1, Idi1, Ifitm5, Il10rb, Il17rc, Il18r1, Il1b, Inpp5e, Ipo11, Irag1, Irf3, Irf4, Irgc,
Irgq, Itga11, Kansl3, Kcnk4, Kctd16, Kctd6, Kdm4b, Kif17, Kif1a, Kif26a, Klc2, Klhl36, Kmt5c, Krtap29-1, Krtap3-2, Krtap3-3, Krtap7-1, Kxd1, Lair1, Ldlr, Lefty1, Lefty2, Lhx6, Limk1, Lin37,
Lmna, Lrch4, Lrrc75a, Lrrfip1, Lsp1, Lyg1, Lztr1, M1ap, Macf1, Madd, Maea, Mafg, Man2a2, Map2k3, Mark2, Mast2, Matn2, Med9, Mefv, Metrnl, Mib2, Mif, Mims1, Mmaa, Mnt,
Mob3c, Mpdu1, Mpl, Mrgbp, Mrps11, Mta2, Mxd4, Myh3, Myh9, Mylk, Myo15a, Myo1f, Myocd, Nap1l4, Naprt, Nav1, Naxd, Nbeal2, Nckap5l, Nfkb2, Nhlrc1, Nlrp10, Nlrp1a, Nlrp1b, Nlrx1,
Noc2l, Nol4l, Nop9, Noto, Npb, Npdc1, Nrxn2, Ntmt1, Nup188, Nxnl1, Obsl1, Or10a3, Or10a3b, Or10a3m, Or10a3n, Or10a48, Or10a49, Or1m1, Or4k1, Or52b6, Or52w1, Osbpl5, Otop2, Pak3, Pax5,
Pax9, Pcgf3, Pcnx3, Pdcd1lg2, Pdzd4, Pes1, Pgghg, Pgr, Phactr1, Phactr3, Phldb1, Pias3, Pigq, Pirt, Plagl2, Pld3, Plekhb2, Plod1, Plxna1, Pnpla2, Pnpla6, Poldip3, Polr2c, Polrmt, Por,
Pou4f1, Ppfia4, Ppp1r16b, Ppp1r3c, Ppp2r2c, Ppp2r2d, Ppt2, Prkcz, Prkd2, Proca1, Prr14l, Prr22, Prrc2a, Prss1, Prss2, Prss3, Prss55, Psd4, Psph, Ptrh1, Pxt1, Qsox2, R3hcc1l, Rab40b, Ralgds,
Ralgps1, Rapgef3, Rasgef1c, Rassf5, Rbak, Rbm10, Rbm14, Rbm46, Rce1, Rcn2, Relt, Rexo1, Rgn, Rgs3, Rigi, Rin3, Rnf40, Rpl36, Rpp21, Rrp7a, Rspo4, Rtn4, S100a4, Sall2, Samd11,
Sanbr, Sap25, Sat2, Satb2, Satl1, Scarb1, Scd2, Scd4, Sdha, Sec11c, Sec16a, Sec61a1, Sel1l3, Sema3f, Sema4g, Septin3, Serinc4, Set, Setd3, Sftpa1, Sfxn3, Sgsm2, Sgsm3, Sh2b1, Sh2d5,
Sh3bp5l, Shprh, Siglece, Slc12a3, Slc25a29, Slc25a34, Slc27a1, Slc38a10, Slc41a1, Slc4a2, Slc61a1, Slc6a13, Slc8b1, Slc9a3, Slx9, Smad6, Smap2, Smo, Snrnp70, Snx15, Socs7, Spaca5, Spata6l, Spdef, Spg11,
Spry4, Sptb, Sptbn1, Srebf1, Srsf6, Stab1, Stap2, Stard3, Stk11, Stk35, Stk38, Stk38l, Ston1, Strn4, Stub1, Stx17, Styxl1, Sult2b1, Sun1, Supt5, Syde1, Syvn1, Taar2, Tango2, Taok2,
Taok3, Tap1, Tarbp2, Tbc1d10b, Tbc1d14, Tbc1d24, Tcap, Tead1, Tenm3, Tent4a, Tesk2, Tex15, Thpo, Thtpa, Tjp3, Tlcd1, Tlnrd1, Tlx2, Tm9sf4, Tmem114, Tmem201, Tmem220, Tmem45b, Tmem63a, Tmem9,
Tmem94, Tnfrsf18, Tns2, Togaram2, Tor2a, Tox2, Trim11, Trim25, Trim56, Trp73, Trpm8, Trpt1, Trpv2, Trrap, Try10, Try4, Try5, Tsga10ip, Tspan18, Tuba8, Tubb3, Tulp1, U2af2, Uba1, Ube2o,
Ubqlnl, Ubxn6, Unc119b, Unc5a, Upk2, Urgcp, Ush1g, Usp22, Uspl1, Utp14a, Utp14b, Vac14, Vps13a, Vps37b, Vrk2, Wdtc1, Xpo5, Xrcc3, Zan, Zbed4, Zbtb34, Zbtb39, Zbtb5, Zcchc3, Zdhhc8,
Zfp316, Zfp335, Zfp474, Zfp523, Zfp558, Zfp560, Zfp687, Zmiz2, Zmynd19

Transcription factor: Hic2 (hypermethylated in cancer 2)
